Compound: Chloroethylene
Species: Homo sapiens
Database: DSigDB
Evidence: text mining of abstracts

Genes named with it (15):
- ALB (albumin): PMID 21984546, 21114222, 22900668, 23068416, 24995078, 21360032
- ARSA (arylsulfatase A): PMID 22174466, 21641785, 23391343, 24843329, 24193173, 21547186
- ATP8A2 (ATPase phospholipid transporting 8A2): PMID 22153714, 22143025, 20021515, 23173628, 22227179, 22436291
- CFB (complement factor B): PMID 24468705, 23745411, 23427669, 21617623, 23741571, 24033278
- CYREN (cell cycle regulator of NHEJ): PMID 24257741, 21912968, 23424951, 20540454, 20677562, 21600113
- FOLR1P1 (folate receptor 1 pseudogene 1): PMID 22179237, 24733489, 24374375, 23204411, 23479750, 24724903
- GPSM3 (G protein signaling modulator 3): PMID 20527918, 20079512, 23567172, 22020471, 20146755, 22352471
- IGLL2P (immunoglobulin lambda like polypeptide 2, pseudogene): PMID 20435340, 21615504, 23031838, 24366102, 22491668, 22839963
- PLXNA3 (plexin A3): PMID 20056323, 21033659, 22288440, 21608492, 24680073
- PVALB (parvalbumin): PMID 22189085, 22860580, 20374757, 23793091, 21683568, 21816602
- SGSM3 (small G protein signaling modulator 3): PMID 20857045, 20374757, 24769874, 24155207, 20673744
- TNF (tumor necrosis factor): PMID 22899746, 23785824, 21875435, 23047847, 22002965, 19902480
- TP53 (tumor protein p53): PMID 22076037, 24464562, 21193516, 21160980, 23213974
- TRAPPC9 (trafficking protein particle complex subunit 9): PMID 21420710, 20650751, 19942647, 20875239, 22900668, 24467725
- XRCC1 (X-ray repair cross complementing 1): PMID 23271343, 24731051, 20100738, 24155207, 22335155, 20426969
